Organism: Homo sapiens
Source: Enrichr library Rummagene transcription factors
Set type: gene sets mined from supplementary tables of open-access papers
Resource: https://rummagene.com/

Genes (467):
ABCC3, ABHD17C, ABL1, ACAA2, ACSL3, ACSS3, ACTA2, ADAM12, ADAMTS10, ADGRA1, ADGRB1, ADGRG1, ADGRL2, ADGRL3, ADNP2, AEBP1, AFG3L2, AGFG2, AIF1L, AKAP1, AMPH, ANXA2, ANXA2P2, ARHGAP12, ARHGAP21,
ARHGAP35, ARHGEF6, ARL4C, ASS1, ATCAY, ATP11C, ATP1A2, ATP1B2, ATP2A2, ATP2B1, BBC3, BCAN, BCAT1, BCL3, BCL7A, BCLAF1, BCORL1, BEND6, BNC2, BOC, BOK, BTG2, C1QL1, C1QTNF6, CA2,
CABLES1, CACNB2, CALM3, CANX, CBLN1, CCDC80, CCN3, CCND2, CCNG1, CCNI, CDC42EP3, CDCA7, CDH5, CDKN1A, CEBPB, CEBPD, CLU, CMBL, CNEP1R1, CNIH3, CNRIP1, COL11A1, COL27A1, COL2A1, COL6A1,
COL9A3, CORO1C, CORO2B, CP, CPE, CPNE5, CPT1C, CPXM1, CRY1, CSPG4, CSPG5, CSRP1, CUL4B, DAG1, DCAKD, DDB2, DDIT3, DDX18, DDX19B, DDX24, DDX3X, DHX34, DHX9, DIPK1B, DKK1,
DLC1, DNMT3A, DOC2A, DPYSL3, DPYSL5, DTL, DTX3L, DUSP22, DUSP5, DYRK1B, ECE1, EDA2R, EEF2K, EFEMP2, EGFR, EGR1, EIF1, EIF3B, EIF3F, EIF5, ELMOD1, ELOVL2, EMILIN2, EMP1, ENPP4,
ENTREP3, EPHA2, EPHB2, EPS8, EYA4, F3, FAM107A, FAM8A1, FBXL5, FBXO46, FCGRT, FDFT1, FEZ1, FGFR1, FHOD3, FMNL3, FOSL2, FOXRED2, FSCN1, FSTL3, FUS, FXR1, GABBR2, GAD1, GAL3ST3,
GALNT17, GALNT2, GAS1, GATA2, GATAD2B, GCNT2, GDF15, GDPD1, GEMIN4, GFPT2, GLB1L2, GLUL, GNAO1, GNAS, GNG2, GPATCH4, GPBP1, GPCPD1, GPM6A, GPM6B, GPR12, GPRIN1, GRID1, GTF3C1, HAS3,
HEY2, HIVEP2, HMGA2, HRH1, HS6ST2, HSPA1A, HSPB1, ID1, IER2, IER5L, IFIT1, IFIT1B, IFITM2, IFITM3, IGDCC4, IGFBPL1, IGSF3, IL11, INSYN1, INTS6, ITGA7, ITGB4, ITGB8, ITM2B, JPT1,
JUN, JUND, KCND3, KCNIP1, KCNQ3, KIAA0930, KIF24, KLF10, KLF13, KPNB1, KRCC1, KRI1, KSR1, LETMD1, LIMS1, LIPG, LITAF, LLGL1, LONRF2, LPAR1, LRIG1, LRP1, LRRC4B, LTBP2, LZTS1,
M6PR, MAFF, MANEAL, MAP3K14, MAP6, MAPRE2, MAT2A, MATR3, MCL1, MDFI, MDK, ME1, MED1, METAP2, MFSD2A, MIB2, MLH1, MLXIP, MMD, MNDA, MPC1, MSI1, MSMO1, MYO10, MYO1B,
MZT2A, MZT2B, NAP1L4, NARS1, NASP, NCAN, NCAPD2, NECTIN1, NFIA, NLGN4X, NLGN4Y, NMRAL1, NOLC1, NOS2, NOTCH3, NPDC1, NRIP1, NTPCR, NTSR1, NUCB1, NUCLEOLIN, NUFIP2, NUP153, ODC1, ONECUT2,
OSMR, OTUD4, PALLD, PALM3, PARK7, PARP1, PARP9, PASK, PCDH19, PDE10A, PDE1C, PDE3A, PDLIM1, PDLIM4, PEA15, PES1, PGRMC2, PHLPP1, PIK3C2B, PITPNA, PJVK, PLAU, PLAUR, PLCD3, PLIN2,
PLK2, PLP1, PLXNA2, PLXNA4, PMAIP1, PNP, POLR1A, POLR2A, POP1, PPIF, PPP6R3, PREX1, PRKD2, PRMT5, PTCHD4, PTPN12, PTPRN2, PURB, PWP1, PXDC1, PYHIN1, RAB36, RAD21, RASSF2, RBP1,
RDX, RFFL, RGS16, RHBDL3, RHOB, RHOJ, RIMS4, RND3, RNF144A, RNF145, RNF19A, RNF19B, RPGRIP1L, RPL28, RRM2B, RSRC2, RTN4RL2, S100A16, S100A6, S100B, S1PR1, SALL2, SATB2, SCARA3, SCG2,
SERPINE1, SERPINF1, SERPING1, SESN1, SESN2, SESN3, SEZ6L, SFRP1, SGPP2, SH3BP5, SH3GL1, SHC2, SHISA5, SHISA9, SIAE, SIGMAR1, SIRPA, SLC13A5, SLC35A4, SLC35B2, SLC35E2A, SLC35E2B, SLC4A4, SLCO4A1, SLFN12,
SLFN12L, SMC2, SMCHD1, SNED1, SNRPA, SOCS3, SOD2, SOX2, SOX3, SOX4, SPARCL1, SPATS2L, SPP1, SPRY1, SRC, SRD5A1, SRPX, SRSF5, ST6GALNAC5, STARD4, STARD7, STAT3, STEAP3, STK32B, STMN3,
STX1B, SULF2, SYNPO, SYT12, SYTL4, TASOR, TBC1D17, TCF7L1, TEX15, TFAP2C, TGIF1, THRAP3, THY1, TIMP1, TIMP4, TLR4, TMBIM6, TMED5, TMEM245, TMEM50A, TNC, TNFRSF10A, TNFRSF10B, TNFRSF10C, TNFRSF10D,
TNFRSF19, TNFRSF1B, TNKS2, TOX, TP53INP1, TRAF3, TRIP12, TRPT1, TSC22D1, TSPAN14, TTC9C, TUBB4A, TXNRD1, UBE2R2, UBE3C, UGGT1, UHMK1, UHRF2, USP13, VCPIP1, VGF, VWA5A, WWP1, YBX3, YEATS2,
YWHAE, ZC3H13, ZDBF2, ZEB1, ZFC3H1, ZMAT3, ZNF423, ZNF436, ZNF469, ZNF486, ZNF506, ZNF618, ZNF623, ZNF679, ZNF722, ZNF735, ZYX

Gene set: PMC7304190-13229 2020 355 MOESM18 ESM.xlsx-Supplemental Table 5-hNSCs SATB2 SATB2
Study: PMC7304190
